DIS3L (Homo sapiens): relations recorded in MSigDB transcription factor motif sets

DIS3L has its expression controlled by CEBPA; GATA1; HNF4A; NR2F2; PITX2; POU2F1; SP1; STAT5A; STAT5B; TEAD1.